Organism: Homo sapiens
Source: DisGeNET, all sources
Class: Congenital Abnormality

Score below 0.1, mostly text-mined (6):
SMAD2, PITX2, SHH, SIX3, SOX11, GRHL3

Disease: Monophthalmos
UMLS: C0685869
